PURB (purine rich element binding protein B)
Homo sapiens, ChEA3 tissue library, ovary

Content: genes co-expressed with the factor in samples of this tissue

Co-expressed genes (300):
XPO1, ZNRF2, ZMYM4, NIPSNAP2, ALG10B, KRIT1, CTDSPL2, REST, ZNF770, ZNF664, LRRC58, NCKAP1, ZNF800, ZNF518A, PRKCI, TOMM70, GOLM2, ASXL2, AVL9, ZNF623, RLIM, TMEM106B, WASL, HNRNPLL, GTF2I,
DPY19L4, ZBTB44, PLCG2, FAM20B, LMBR1, PUM2, IREB2, ATL2, ANKIB1, LMAN1, TMEM260, FEM1B, UBE3A, AHR, CREB1, DYRK2, ZNF322, ZNF644, ZNF148, PCMTD2, ZBTB33, XIAP, SF3B1, DENND11, DDX6,
PPP4R2, STAG2, RIF1, SLC30A6, ADNP, ZC3H11A, AGL, IQGAP1, ZNF107, RCN2, TIA1, ZNF680, VKORC1L1, GLRX5, SP3, MOB1A, ZBTB41, SLC25A36, MINDY2, SERP1, BMPR2, ARL5A, CGGBP1, MFN1, PATJ,
SLC35A5, SCAI, LRPPRC, EFCAB14, B3GNT2, SFT2D2, EIF2AK2, NDUFB4P6, ZNF146, RBM27, IL13RA1, UBXN7, TMEM165, OXR1, FAM8A1, ZNF24, WDR26, CAND1, RBBP4, LIFR, MTPN, PIK3CA, MAGT1, PREPL, KLHL24,
RICTOR, PHTF2, ADD3, CBX3, USP1, GABPA, HIPK3, TNKS2, PHIP, SNX13, SPG11, PAK2, SPAST, AFF4, MSL2, KANSL1L, CARF, IL1RAP, ADAR, ZBTB10, CANX, BIRC6, C5orf24, ATP2B4, APPL1,
RYK, TRUB1, MOB1B, OGT, SLC38A2, CMTM6, RBM12B, RPRD1A, RAD21, CAPN7, NUP205, PHF20L1, LMBRD2, OMA1, ABI2, ICE1, CAPRIN1, TXNDC16, PCMTD1, RALGAPB, EFR3A, EDEM3, MYO5C, GTF2A1, POT1,
AFTPH, ENPP4, ZKSCAN8, BPNT2, PCNP, TASOR2, TRMT1L, SORT1, RAB11FIP2, KDELR2, NR1D2, PIK3C2A, TMEM248, STRN, PPP2R5A, ZMYM1, BTBD1, MBOAT1, RP11-496H1.1, ATF7IP, NDUFS1, EPM2AIP1, ARL5B, PIK3CB, ZDHHC20,
CCDC117, TOMM20, EPC1, COP1, ZYG11B, SLC30A9, LPP, CCNG2, NEK7, PEX1, CCNT2, PDS5A, ATP2B1, CEP70, FRS2, PBRM1, UBR2, NNT, IRF2BP2, BTG3, PDIA3, BBS10, PPM1A, CTNNB1, EXOC4,
SLC25A46, H3-3A, ESRP1, ZMYM2, FBXL4, MSH2, IFT70B, RIMOC1, CUL5, ZNF33A, THNSL1, MTND3P22, NF1, ZZZ3, ZFP62, PSME4, ATM, ACAP2, PTPN4, SCAF11, SLC25A40, PLA2G12A, UBN2, PPP4R3B, ATOSA,
HEATR1, STEAP2, TBL1XR1, RAB2A, MAN1A2, DDI2, PBX1, MTX3, UHMK1, SCYL2, MGA, CEP192, HACD2, XPR1, FBXL3, ZNF451, HOOK1, NAB1, NAA50, SPG21, ZFR, PPP4R3A, ZNF292, G2E3, FGD4,
MAL2, ADGRA3, ESR1, GTF2IP4, PIK3R4, KDM3B, AZIN1, ZBTB11, MTCO3P39, XK, FZD3, DDX17, AC093826.1, EPC2, KCTD12, TMEM87B, SLC5A3, FHIP2A, CREG1, PLXDC2, CCDC6, RBAK, ZBTB1, LATS1, SMAD2,
TAOK1, ZNF704, CD46, ARHGAP5, TTC3, DCTN4, GMCL1, ZNF543, ATRN, EPCAM, ITGB8, MACROH2A1, CERS6, RPL39, ZNF572, SLC38A1, AP001052.1, MBNL1, RAB22A, DTX3L, ASH1L, YIPF4, ZNF655, VMA21, PPEF2
